# BHLHE40 (basic helix-loop-helix family member e40)

Organism: Homo sapiens
Source: ChEA3 tissue library, muscle
Content: genes co-expressed with the factor in samples of this tissue

Co-expressed genes (300):
KLF10 NR4A1 DGKD ADGRG1 ARPP21 EGLN3 SLC15A4 SLC25A25 VEGFA RAPGEF1 PDE2A USP36 BCL2L11 ARHGEF7 CYRIA RP11-392A14.9 NR4A3 MYO18A CSRNP1 LONRF3 RNF19B UCN MAP3K14 ETS2 PFKFB3
P2RY6 SLC22A5 RPL18AP2 TAS1R1 SMAD3 PCNT NPIPA1 RNF122 ARID5A WNT9A SLC19A2 MAST2 BTBD16 CHRNB1 TAMALIN KDM2A MAPRE3 ZNF331 GDNF ZBTB7C FAM181A ITIH3 PKD1P6 DLGAP4 ALS2CL
AZIN2 KSR1 ANKS1A MPZL2 RUNX1 SLCO4A1 CALM1 JMJD6 ICOSLG RHBDF2 CTD-3088G3.8 DPEP2 PLEKHG5 PKP1 NPIPB3 RRAD APOLD1 ITGA7 SPEN NR4A2 DOC2B ZBTB43 PER2 PSD2 GRB10
CYREN KLHL30 ATP6V0A1 LFNG SETD7 GTF2IRD1 NPIPB5 WIPF3 PXN KCNQ4 TEAD4 FAM219A SLC7A6 CCDC17 IP6K3 CEACAM19 TP63 ATCAY TMCC3 LRRFIP1 DYSF TNFRSF25 CMKLR1 CNNM3 ZCCHC2
PDLIM3 KCNN3 CYTH1 RIOK3 SIK3 INPP5D PHF20 PDE4B ANO2 PRODH TMEM120B TBC1D22B RBFOX1 DOK7 F13A1 CHRD PER1 ZBTB48 RP11-309L24.4 SLC28A1 TTC24 RP11-40A7.2 RALGAPA2 CX3CL1 HIVEP2
MEF2D CEACAM16 SLC29A1 CHRM4 SLC8A3 CYB5R1 DIAPH1 MAFG NPIPB4 DIP2C ZXDC RELT MROH5 GIMAP5 CLEC1A TNK2 NODAL TENT4A AMOTL1 TPO EIF4E2P1 CDK18 PPFIA4 DCLK1 ACKR1
PRDM10 SMYD4 KDM7A CICP14 KLHL21 EHBP1L1 IL6R HSPA12A WDR91 CHRNG ALPK3 SEC14L1 HDAC4 TMEM140 OR8R1P HES6 RUSC2 CAMSAP1 ELL RREB1 ITIH4 DNAH1 CH507-42P11.2 NRF1 CHMP1B
ALDH7A1P2 INPPL1 PADI2 EGR3 TEP1 PACSIN1 BCAS1 PPP1R27 MCF2L SCN4A FGF11 PPP1R3E CXXC5 ZNF592 STAG3 FBXO42 PRUNE2 ADPRH CTD-2195M15.1 HSPB8 MAP4K1 RASSF4 NFATC1 ARHGEF37 CES3
LIMS1 MIDEAS PPIP5K1 ABLIM3 RP11-428P16.2 DUSP1 HLA-DQB1 JAM2 KCP TSPAN33 AMPD3 C8G RPL7P3 AQP1 RP11-17G11.1 PPARGC1A NR1D1 INPP5K KIAA1217 MAL CPEB4 PPP2R3B MKNK1 MAFK RORA
ANKH IRF2BP2 NDRG1 CCDC9B RP11-1212A22.4 LIMCH1 ATP1A2 COG1 BMP8A LIMK2 AHCYL1 MAP4 CLTCL1 FAM184B UNC13D UBL3 MYMK AIF1L CAVIN4 ZFAND5 KCNK7 TTC9 MYOG ZNF106 HIVEP3
GARIN1A SLC6A6 TPST2 SLC22A14 MAP3K7CL YWHAG FAM174B CRY2 P2RY2 DOCK3 DNAJB5 TNIP1 N4BP2L1 VASH2 ABLIM2 AC005730.2 PDGFB PNPLA3 CDK5RAP2 CARD10 POLR3E SIRT2 CH507-9B2.2 DGKZ RP11-797H7.1
SPNS2 FOLR1 EZH1 MPRIP RP5-966M1.6 BEST3 MEGF10 PIPOX MLXIP BIN1 FBXO34 FN3K ITGAD RP11-111E14.2 CFAP100 SGCD SOCS7 RP13-39P12.2 OSBPL6 ADGRE5 USP2 ATXN7 SH3TC1 RALGDS KANK1
